# PRMT5 (protein arginine methyltransferase 5)

Organism: Homo sapiens
Source: TransmiR v3, ChIP-seq

Level 1: binding at a predicted promoter (6):
hsa-mir-12136, hsa-mir-1301, hsa-mir-422a, hsa-mir-4793, hsa-mir-486-1, hsa-mir-7-3

Level 2: binding at a promoter supported by high-throughput data (3):
- hsa-mir-647
- hsa-mir-4485
- hsa-mir-1914
